Phenotype: decreased sterol level
Species: Mus musculus
Database: Mouse Genome Informatics, Mammalian Phenotype annotations of single-gene genotypes
Description: reduction in the level of any of a group of predominantly unsaturated solid alcohols of the steroid group, usually with a hydroxyl group (OH) attached to the third carbon atom, and are present in the fatty tissues of plants and animals; sterols may be found either as free sterols, acylated, alkylated, sulfated, or linked to a glycoside moiety which can be itself acylated
Identifier: MP:0012225
Synonyms: decreased steroid alcohol level; reduced steroid alcohol level; reduced sterol level
Parent terms: is a abnormal sterol level; is a decreased lipid level
Child terms with annotated genes: decreased cholesterol level (431); decreased brain sterol level (7); decreased vitamin D level (4)
Further genes annotated only to more specific terms: 433

Genes whose perturbation gives this phenotype (1):
- Dhcr7 (7-dehydrocholesterol reductase): Dhcr7<tm1Gst>/Dhcr7<tm1Gst> PMID:15005800
